# negative regulation of execution phase of apoptosis

Organism: Gallus gallus
Source: Gene Ontology annotations
Aspect: biological process
Evidence codes: IBA biological aspect of ancestor; IEA electronic annotation

Any process that stops, prevents or reduces the frequency, rate or extent of execution phase of apoptosis.

Genes annotated directly (1):
- DFFA (DNA fragmentation factor subunit alpha): involved in, IBA; IEA

Genes annotated directly: involved in, IEA (4):
BCL2L1, CIDEA, FZD3, HSPD1

Identifier: GO:1900118
Synonyms: down regulation of execution phase of apoptosis; down-regulation of execution phase of apoptosis; downregulation of execution phase of apoptosis
Parent terms: is a negative regulation of apoptotic process; is a regulation of execution phase of apoptosis
Regulates: negatively regulates execution phase of apoptosis
